enzyme IIA-maltose transporter complex
Escherichia coli K-12, Gene Ontology annotations

A protein complex consisting of the pentameric maltose transporter complex bound to two enzyme IIA (EIIA) molecules. EIIA is a component of the glucose-specific phosphotransferase system that inhibits maltose transport from the periplasm to the cytoplasm. When EIIA-bound, the maltose transporter remains in the open, inward-facing conformation, which prevents binding of maltose-loaded maltose binding protein (MBP) to the transporter.

Identifier: GO:1990154
Synonyms: EIIA(Glc)-MalFGK2 complex; EIIA(Glc)-maltose transporter complex
Parent terms: is a ATP-binding cassette (ABC) transporter complex
Aspect: cellular component
Evidence codes: IPI physical interaction

Genes annotated directly (4):
- crr (Enzyme IIA(Glc)): part of, IPI PMID:23770568
- malF (maltose ABC transporter membrane subunit MalF): part of, IPI PMID:23770568
- malG (maltose ABC transporter membrane subunit MalG): part of, IPI PMID:23770568
- malK (maltose ABC transporter ATP binding subunit): part of, IPI PMID:23770568
